Gene list: wnt6
Organism: Homo sapiens
Source: Harmonizome dataset GeneRIF Biological Term Annotations
Set type: biological term
Association: gene-biological term associations from literature-supported statements describing functions of genes
Measurement: association by literature curation
wingless-type MMTV integration site family, member 6. The WNT gene family consists of structurally related genes which encode secreted signaling proteins. These proteins have been implicated in oncogenesis and in several developmental processes, including regulation of cell fate and patterning during embryogenesis. This gene is a member of the WNT gene family. It is overexpressed in cervical cancer cell line and strongly coexpressed with another family member, WNT10A, in colorectal cancer cell line. The gene overexpression may play key roles in carcinogenesis. This gene and the WNT10A gene are clustered in the chromosome 2q35 region. The protein encoded by this gene is 97% identical to the mouse Wnt6 protein at the amino acid level. [provided by RefSeq, Jul 2008] (NCBI Entrez Gene Database, 7475)

Genes (2):
CAV1 WNT6
